MOLM13 HAEMATOPOIETIC AND LYMPHOID TISSUE TenPx27
Homo sapiens, Enrichr library CCLE Proteomics 2020

Set type: proteins with high abundance in a cell line or tissue by mass spectrometry
Resource: https://portals.broadinstitute.org/ccle

Genes (1578):
ZNF691, IGHD, PRPF38B, CDH19, RINL, SMYD4, REV3L, TRIM62, ECPAS, MAPKAPK2, TBK1, METTL17, DNAJC13, SLC7A2, INTS5, PTPRE, VPS41, SYNGAP1, SCAMP1, UQCRQ, ARPC2, TMEM62, DGKZ, CUL3, E2F2,
CCND3, RANBP9, METTL18, SLC7A6, LRRC40, RNF170, WDR36, HAT1, SPN, RALBP1, GFI1, RPS11, AGPAT5, ORC4, FBXO6, PDE8B, TYMP, LPCAT2, ICOSLG, RPL13, DENND10, SOS1, SURF4, SUPT16H, CCNH,
SRSF5, WDR18, ABCE1, TANGO6, CD53, LGALS9, GPI, DNMT3B, METTL21A, TRAPPC5, BLTP2, RPL27A, YTHDC2, XPO6, TLK2, CSNK1G3, RPS19, NDUFA13, PAPOLA, RAB2A, NAPSA, EIF2S3, ALG3, CFAP20, FGGY,
CUBN, IKBKB, NDUFB3, CPTP, EIF2B4, PPRC1, NDUFA10, TMPPE, DEPDC5, PXK, NUP107, ELP3, NFE2L2, KPTN, SCLT1, COMMD5, ST3GAL2, MARS1, POLR2A, APLP1, SAMSN1, APAF1, SLC30A7, DAGLB, HSD17B4,
TAFAZZIN, LYPLAL1, UMPS, EEF1AKMT1, UQCC4, MFSD1, SERPING1, VPS35, NDUFS7, GTF2H4, SLC30A5, ERMP1, BACE1, UTP6, ELL, ZW10, DIP2B, C2CD5, LTN1, TMEM179B, SPOPL, MT-ND2, NMT1, HEATR3, RAB4A,
RPL10A, FAM111A, PPP4R3A, RINT1, AP4B1, LAIR1, NDUFV1, MOB3C, SMG8, TMCC1, TP53RK, STXBP3, EIF4E2, TOP2B, IPMK, MGAT2, FERRY3, ACACA, GXYLT1, ATP11B, PIK3R2, VCPIP1, PPP1R7, H1-5, PDCD11,
TMEM147, NCLN, RPS6, ELMO2, ELOVL6, HAUS4, RPS23, SHPRH, TBC1D14, NCDN, WDR3, FKBP1B, DNAJC5, SNF8, EXOC6, AP3M1, ANKK1, OLFM1, MRPS15, COG1, USO1, CD93, FUT4, ATM, STON1,
ATP5MJ, NFXL1, AGL, GAN, ADAT1, ELANE, C19orf53, MDN1, IFRD1, CTNNBL1, ADAP1, COG6, SQLE, UNC45A, PGM2, AP1M1, DHX35, OGFOD1, TMED2, GEMIN4, TTC39C, TRPC4AP, VPS8, EEF2, RASSF2,
NIPSNAP3B, PLCL2, KATNBL1, LYRM1, RPL31, DYM, BRI3BP, DDRGK1, DHX36, GGT5, RRN3, ZBBX, PRP4K, NUP133, EEF1G, CCAR2, RPL35A, MMS22L, VAV3, MRPL28, SCFD2, PIK3C3, TNPO2, LAGE3, VAV1,
WARS2, FILIP1, GLT8D1, KANSL3, GRAMD1A, HAAO, TRMT11, RPP30, FMNL1, XRCC5, CNOT6, SEC63, HACE1, HAUS3, CLCN7, F2, MROH1, PITX2, INO80, AP2A1, MT-CO1, MRTO4, ERLIN2, IMP3, TPP2,
MED24, YTHDF3, HMGN4, RNASET2, HAL, ALG6, TMEM260, PNPLA2, MPC1, MCM3, NUP210, WDCP, FIBP, FUCA2, CMTM3, CDK6, PIP4K2A, QPCTL, PRIM2, GEN1, VPS39, PPP1R3D, PSMD12, ACTR8, POLR3C,
NUP93, PRPF6, BRF2, GNL1, MICU2, CHD5, NAA16, EEF1A2, ZFYVE28, EFL1, EXOC5, XPO7, RPS16, TCEANC2, SNX2, EXOC2, RPL22, RMND1, ITGAX, EML3, USP40, CLK4, NUB1, PDC, WDFY4,
VPS29, ATG13, NSUN5, MIF4GD, FBXW11, FOS, AMMECR1L, H6PD, DYRK1A, PLD4, SMC1B, TRRAP, ZNFX1, SHOC2, RPL30, DNAJC17, KAT6B, HSP90AA4P, PIK3R1, SFMBT2, DOCK11, RPL7L1, MKNK2, HEATR1, MAN2B1,
GPR158, DCDC1, DNAJC1, ACTR2, PCYOX1L, PTPRA, MON1B, ARAP1, XK, DCAF13, TCP1, MED17, ANAPC5, ARHGAP45, PTPRCAP, BBC3, HEXD, BID, LONP1, CCNL2, HPS4, WDR11, MYH4, NOP14, ORC3,
OTULINL, ARHGEF18, DENND4A, KLHDC4, GLMN, LMBR1, GLE1, OSGEP, SLC36A1, HBE1, BRAF, VPS11, SWAP70, DIS3L, WDFY1, PUM3, IRAG2, DNMT1, SUZ12, TMEM219, ABCC4, SKIC3, DOP1B, NAA15, TRIM23,
PAICS, PPT2, MCM8, GIT2, ATP5PB, ATP13A1, HABP2, RUVBL2, PRMT1, PPP2R3C, NAE1, PRKCQ, APOBR, ADAMTS5, CCNY, OXR1, AKR7A3, PSMD8, IPO4, RASA2, PPAN, TGFBRAP1, PTPN6, TPRKB, EVI2B,
DTX3, FUOM, GAL3ST1, TK2, RAB15, LIG3, DBF4, ADSS1, PTPN7, ZER1, PANK1, RAB11B, GAR1, FARSA, ATG4D, HPS5, SRCAP, PLXNA4, PPM1L, DOCK8, UXT, CUL4A, TRAPPC4, LARP1, NCKAP5,
ATP5MG, HVCN1, MICAL3, NCKAP1L, DEK, VPS33B, ADA2, PTPA, SMC5, PIK3CD, COMMD2, EXOC8, REEP6, TRAPPC1, H2BC14, VIPAS39, PIK3CG, TRPC4, ADPGK, ENPEP, RRP12, POTEF, MPO, MLX, ARRDC3,
CCDC88B, WDR91, BST1, SF3B1, NOP56, TOR1A, PRKCB, POLR3E, RPL28, AP5M1, PECAM1, HEXA, CHMP1B, SRP54, RPF2, IL17RD, POT1, BIN2, EIF3H, PYGL, DDX60L, DGAT1, PSAT1, STK10, NLRX1,
UBR5, EIF4A3, RPL7A, ECT2, COASY, TSHZ2, PIK3CB, SRGN, DHX34, ANKRD27, INTS15, NUDT18, ABHD13, ENOSF1, PRPF40A, TMTC4, PIGS, RPL38, INTS1, DPH1, GUF1, ABCF2, COL6A6, RAB2B, KNTC1,
DEPTOR, SLC12A9, TUBGCP2, HPS6, TBC1D22A, RPL7, GSTA5, CSNK1E, PRKX, NAALADL2, RPS6KA1, RAB8A, INTS3, POLR3A, BHMT, DOP1A, TYK2, STRADA, PUS1, PGGT1B, UCKL1, RAB3D, CA2, CNOT6L, PYROXD1,
WDR25, SLC2A5, MCM7, LRMDA, CARS2, SENP6, SYTL1, ZNF672, CRNKL1, ITGAL, PSMD11, MACROH2A1, PDCD6, CDK7, DFFB, SPPL2B, RPL15, TMEM186, SIAH2, APEX2, RNASEH2B, FBXW9, SLC38A12, VPS25, TRIQK,
TPSAB1, ERLIN1, PEX11B, NCBP1, TBX18, NOC2L, CHRAC1, TXNRD1, ARPC1B, RPS4X, PPP1R21, LARS1, CD300A, APOC2, SLC25A30, BYSL, MEGF8, KDM4B, UTP3, TSR1, TRAPPC11, MT-ND4, STK11IP, ARPC4, NARS2,
AP1B1, PDE2A, CD48, GSTCD, ATAD3A, ADSL, DDX28, RAD50, GMIP, CDK18, VPS36, VPS16, TELO2, EIF3A, RUBCN, DIAPH1, TDG, ERCC5, TDP1, ATP23, TADA2B, HP1BP3, GNL3L, CARNMT1, RNF139,
LGALS9C, SRRM1, EVC2, RPL17, SLC25A25, EPX, PIK3R4, PPP3CC, ANAPC4, NSMAF, DPP8, CEPT1, PCDHGB3, MTMR7, GBE1, TARS1, ZAP70, FAM20B, VPS13B, IPCEF1, NDUFS5, WDR4, VPS50, TYROBP, ELP6,
NIPAL1, MYO1G, TMEM102, LYN, EVL, RPL35, NRIP1, AQR, RACK1, OTC, MBLAC2, LZTS1, FGD1, NOP58, MYCBP2, ALDH1L2, BAZ2B, TRIM16, TONSL, STXBP2, ACACB, ATG7, TMT1B, JAKMIP1, RPL5,
LRRC42, ZNF710, RRM2B, IL4I1, LRPPRC, GFOD1, TRAPPC9, PRKG2, TSPO, CXCL6, SLC25A19, PYCARD, WHR1, RPL37, DRG1, RAB24, AIF1, TRIM25, MNDA, BAG1, EXOC7, RAB3A, CMTR2, ABCA13, CD4,
TOMM40L, TRIM13, CDC50A, BRCC3, RABGEF1, GCDH, PUS7L, R3HCC1, UBA2, CLASP2, INTS8, ATP5F1C, HACD2, RNASEL, TBC1D8, RPUSD1, UBXN8, ACOX3, VPS13A, ERI1, DDX31, NDUFB5, ARAF, HSD17B11, RPL29,
FBXL6, USP46, FBL, HERC1, SMC1A, NCAM2, GPR108, IPO7, NFYC, ARMC8, PDE3B, CCT8, TOPAZ1, PAN2, PHKB, CD248, PARVG, SOCS2, CDKN2C, NUDT4, CREB3L2, AAAS, THADA, ARFGEF2, NOMO2,
PAN3, PSMD13, GDAP2, NUDT19, DPY19L3, TERF1, NFE2L1, RFC5, STAG2, FEM1B, DDX6, HERC2, UBE3B, SKAP2, EMB, CAT, MAEA, AP5S1, C8orf33, GPAA1, TMEM214, ENOX2, METTL16, POP5, VPS18,
NCF1B, RPS3A, GRAMD1C, CISD1, FAH, RPS13, RO60, FBXL19, COPS2, RNASE3, RPL24, LAMP5, MTREX, DERA, SEC11C, EVI2A, LRP10, SACM1L, ZFAT, SMOX, ASMTL, ACSL6, M6PR, MED18, OLFM3,
NELL2, PSMD5, TBC1D22B, FANCG, LARP7, PAPOLG, MTX1, CST7, RRP1, DIAPH2, RPS15, ARGLU1, STAT5B, DYNLT1, RPP25, ZNF566, SRP72, LRRC25, CHD1L, WDR46, LRCH1, SERPINB13, BZW1, ALDH16A1, CNOT9,
ZGRF1, SMARCAD1, DOK2, PER2, MSH3, NDUFAF6, DCUN1D5, FBXL8, LIPT1, NSUN4, SLC37A2, FGD5, USP12, AGO2, ASCC1, WASHC4, URB1, TXNIP, NGLY1, TUT7, APH1A, MCM5, MTIF2, NUP85, STT3A,
NDUFA9, FUNDC2, ARSB, ASCC3, ATG4A, TIMM44, UPF2, NIPSNAP3A, UBE3D, POMGNT1, MCM2, HELB, LRRC8C, PDPK1, MCRS1, ANAPC1, VPS35L, SPIRE2, EMILIN2, PPP1R3G, HAPLN1, GPCPD1, DUSP28, NMRAL1, RPP40,
NMD3, PRPF31, ARHGEF1, C6orf89, MIPEP, GNA15, FBXL4, DOCK10, RPL18, NOP9, DHX16, CENPN, PDCD10, VAMP8, HDAC10, FLT3, ABRAXAS2, KSR2, SELENOT, MPV17, FSIP2, NDUFB7, DMRTA2, AP3S1, C2orf42,
INTS9, SSB, ACTR3, RBPJ, TRAPPC12, FBXL20, CD180, PHB2, COG4, OSBPL8, POLR1B, EIF2S2, CEP76, RBM18, SMARCA4, DKC1, VPS33A, SEPHS2, PSMA3, GRK2, ARFGEF1, AMPD3, NLN, USP24, DAD1,
RRS1, NDUFB4, DNAJC8, USP8, CD37, STK36, ABHD17B, CTU2, NUP205, CHD4, ACSF3, FUNDC1, TTI2, TM6SF1, CSTF3, PTPN9, RPS18, ABCF1, ABCC10, ABCB7, TGS1, CYBC1, SMARCD2, CCDC93, EXOC3,
DOCK5, MRPL3, TMEM181, CPSF1, GAK, PPP6R1, EED, RAB33A, RAB40C, KYNU, IGLL5, SAMM50, FRY, ACAD9, MIOS, PPIP5K1, HSP90AB1, RAB7B, RPL19, DCUN1D4, TTF1, CDAN1, KDM6A, RAP1GDS1, STING1,
SEC23B, MAP2K7, MRPL22, DACH1, CTU1, TTI1, NELFB, IARS1, GEMIN5, ADAT3, HECTD3, HSPA8, MICAL1, MANBA, SH2D3C, RPAP2, EXOC1, ACSS2, DPH7, SLC25A36, KARS1, UTP4, MUM1, CNOT10, CYP1B1,
PRSS57, GIPC3, UBR2, TBCK, STAT5A, USP31, ZNF776, MTF2, FBLL1, LACTB2, POP1, ABI3BP, CENPL, PDS5B, PFKL, NIPA2, VPS53, ATP6V1D, AGO3, CAB39, CHUK, EIF3M, TUBGCP3, CCT4, LYRM2,
RTTN, NCF4, SRF, MR1, NADSYN1, NDUFA11, ATR, NUDT3, INSR, DDX12P, ITGB7, NUDCD1, AKAP17A, FPGT, IMPACT, MINDY3, MEMO1, TMEM161A, MAGT1, PGPEP1, RPL34, RBM25, TUBE1, DNA2, RPLP0,
ELF3, UTP23, POMT2, DXO, RPL36A, URB2, CT45A1, VPS13C, RPL6, ARPC3, CDC23, ZMYM6, HUWE1, NIPBL, ACSL4, SBNO1, ADCK1, TDRD7, TKFC, AP2M1, MAN2C1, H4C1, VPS26A, ARHGAP4, RBKS,
CCNYL1, SNTB1, ANKLE1, GDPGP1, SNRNP200, HUS1, COMMD3-BMI1, RAB5B, IRAK3, SNAPC1, C5, SLC29A3, CTAGE15, OFD1, POU4F1, WDFY3, DIAPH3, XPO5, ZNF146, POLR2B, GPN2, ZZEF1, CHST10, FBXO9, SYMPK,
CPPED1, DGKB, INTS10, MYBBP1A, TIE1, NKX2-3, RPS4Y1, RPS20, CCT7, MIEF1, ZNF777, IPO13, XPO4, LCMT2, RPS15A, RPL26, CPNE2, RMP64, MPDU1, TAOK3, PKN1, SMC3, PEX3, KATNA1, ALG5,
MMS19, MITD1, WDR81, PIBF1, OARD1, ZNF260, PLEK, NAT1, VAMP7, C16orf54, PREP, SLC52A2, KCNAB2, COPA, PPP2R5E, TYW1, SLC35A5, SEC11A, PWP2, EIF3B, AP2S1, UBLCP1, MRPS21, TNPO3, H2AZ2,
KAT2A, NDUFA2, CTSG, OXA1L, EMC2, OSBPL1A, SH3BP2, SLC17A5, FCER2, SLC35E2B, PLCG2, RPS3, PRKDC, SERPINB8, RPL13A, HNRNPLL, USP32, CDC16, CMSS1, MTOR, CCDC22, AIMP2, WDSUB1, NDOR1, IREB2,
DDB1, TRIM14, POLR3B, COLGALT1, INPP5K, POLG2, HES1, QARS, PRMT9, RPL32, CHKA, ATP11A, MORF4L2, PRPF38A, PEX16, RPL26L1, RMC1, FLII, KIAA0930, TAOK1, RPL21, TBC1D9, NDUFB2, DARS1, EDRF1,
RXRB, HCK, FGFR1, CCDC61, RPS6KB2, PRG2, MLYCD, EIF2B1, ACAP1, SELP, IDS, APOL6, ATG4C, MAGEA8, RPS8, UPF1, EML5, GRAMD4, RB1, TKT, ARMH3, TRAM1, MAPK14, PTER, PHKG2,
SERPINB10, XAB2, FASTKD1, AP5Z1, MTMR6, NHSL2, DNHD1, MATK, SSR3, PRKCD, ZHX1, RABGGTB, PRMT6, MAP3K5, ABCD1, MTMR9, C9orf72, RARS2, BLMH, DDX3Y, CACTIN, SLC27A2, MRPS27, NARS1, MED14,
DNAAF5, PFKFB4, SPAG16, MED23, RPS7, THOC2, MFSD12, DPP9, RPS24, XRCC6, PIAS2, TRMT13, PDSS2, CDC45, TBL2, TRPM7, ACADM, ELAC2, NOL11, UBE3C, SMPD4, PCDHGA11, PTEN, POLD1, PABPC1,
ZNF484, TMEM43, ABHD12, TFB1M, RGS19, ENGASE, MUL1, ADIPOR2, TAF2, PRTN3, YTHDC1, RECQL4, DRG2, VARS1, VKORC1, MED16, VAT1L, BTK, MYH6, AFG1L, LILRB4, RPL18A, PHKA2, XPO1, TMEM120A,
INTS6, MARS2, CD33, CBFA2T3, EPRS1, CCZ1, MICU1, SRSF8, NOL10, NUDT22, BCAT2, STAC3, RPS9, ACTR3B, NRDE2, RANBP17, AP3B1, STK25, APBA2, ZNHIT3, ATP6V0A2, CTH, RPS10, NFE2, IGFLR1,
RPF1, AZU1, CYTH1, FAM32A, RAB4B, TNFAIP8, NUP188, LIME1, IPO11, NIP7, UVRAG, PSMA4, RNASE6, EIF3E, ARHGAP9, CCDC138, PCGF3, NOC4L, PTK2B, DDX47, TLR7, PNO1, TTC21B, STK32C, HEATR5B,
CHST12, AHCYL1, CYP20A1, CUL1, TRMT1, CYP51A1, CPAP, PSMD7, STK17B, COPG2, GPRASP1, GID4, POLD3, SPG11, RASA3, P2RX7, EPB41L3, MT-CO2, SESN2, ZNF521, RNGTT, IRF8, TRIM41, CHI3L1, STK38,
ASB6, QTRT1, SRGAP3, WASHC5, SENP1, VMA12, S100A5, ERCC2, hCG 1988162, MSL3, EIF5B, SERPIND1, SLC25A3, CLIC6, RPL4, WIPI2, ULK3, ESYT2, RFT1, CHCHD7, BAX, UBA7, TBXAS1, RPL3, UQCR10,
EDEM2, MAPKAPK3, SLC48A1, EIF3C, PPIP5K2, SYNCRIP, DCPH1, RAB27A, TMEM143, CCNE2, AGO4, UTP11, POLG, ADARB1, SATB1, RBL2, AGAP2, SNX27, MAN1A1, DEF6, ECHDC1, ZNF460, SYK, PI4KAP2, MYT1L,
CYFIP1, IL1R2, ABHD17A, ZNF696, FBXO45, COQ4, HELZ, COX7C, DENND3, ARHGAP15, ATMIN, MLH3, DHDDS, SLFN11, RASSF5, PHLPP2, PRPF8, CAPN1, HOXA10, ORC1, ABTB1, BZW2, NBAS, TRIM27, MYD88,
TARS3, MPHOSPH8, VDAC3, MAPK10, GNA13, CHMP2A, UBR4, MERTK, ORMDL3, FCGR2A, KDM4C, VRK1, TEX2, GCN1, CUL5, CYBB, SPG21, MRPS24, CCND2, NDUFA6, CCT6A, RAB37, ZNF606, MAST3, F13A1,
KSR1, ZNF791, JAK2, GPHRB, LRRC8D, SWI5, ABCC6, RNF31, KDM2B, DIS3, UFL1, SESN1, FBF1, FAF1, CPN1, PCGF2, FERMT1, ZFAND1, RMDN1, PES1, PIK3CA, RAB3GAP1, SNRK, SHANK2, AGPAT3,
TMEM45B, CDK19, FCSK, POP4, EIF3D, USP22, WEE1, PSTPIP2, PLD6, TNRC18, FES, DNM2, LYZ, DDX39A, FBP2, CWC22, DEPDC7, ABR, PIK3R6, LAT2, RPL37A, ACOT11, TTC7A, GRK6, RPA1,
IFT122, TPK1, TNNT2, ABCF3, DENND1C, XPOT, WDR75, AP4M1, ZBTB34, COX6C, COMMD7, MYO1F, TMA16, ADK, EFR3A, MTM1, BABAM2, TRAPPC2, TALDO1, ADGRE2, CTR9, PACC1, MCUR1, ZNF800, NUP88,
ITPR1, GTF2E2, BTAF1, RPS14, CRPPA, NDUFC2, REEP4, DDX52, TUBGCP4, FRYL, DDX49, SPI1, SERPINB1, TMEM192, NOM1, LCP1, RPS10P5, CEBPA, HBD, ATP6V1H, RPL11, TARBP1, RMDN2, ANG, UBE3A,
RASGRP2, SELENOI, ATP2B2, NR1H2, IFRD2, MAP3K4, DDX39B, FASTKD5, H1-3, CUL2, RARS1, PPP1R27, INTS2, RPL14, MGAT1, GNG5, OLFM2, STAT6, RHOA, WRN, GTF2H3, CYRIB, GTPBP4, CBS, CPQ,
ABCB10, ATF7IP2, LYST
